# thioredoxin-disulfide reductase (NADPH) activity

Organism: Arabidopsis thaliana
Source: Gene Ontology annotations
Aspect: molecular function
Evidence codes: IBA biological aspect of ancestor; IDA direct assay; IEA electronic annotation; IMP mutant phenotype; ISA sequence alignment; ISS sequence or structural similarity

Catalysis of the reaction: thioredoxin-dithiol + NADP+ = thioredoxin-disulfide + H+ + NADPH.

Genes annotated directly (8):
- AT1G60420 (DC1 domain-containing protein): enables, IEA
- AT4G31240 (protein kinase C-like zinc finger protein): enables, IEA
- GR (glutathione reductase): enables, IBA
- GR1: enables, IBA
- NTRA (NADPH-dependent thioredoxin reductase A): enables, IDA PMID:11717467; IEA; IBA; ISA PMID:23029461
- NTRB (NADPH-dependent thioredoxin reductase B): enables, IDA PMID:11717467; IDA PMID:8308900; IEA; IBA; 1 more
- NTRC (NADPH-dependent thioredoxin reductase C): enables, IDA PMID:16884685; IMP PMID:16891402; IEA; IBA
- SELT (SELT-like protein precursor): enables, IBA

Identifier: GO:0004791
Synonyms: NADPH:oxidized thioredoxin oxidoreductase activity; thioredoxin reductase (NADPH) activity; thioredoxin-disulfide reductase (NADP) activity
Parent terms: is a antioxidant activity; is a protein-disulfide reductase [NAD(P)H] activity
